Organism: Homo sapiens
Source: Enrichr library PhenGenI Association 2021
Set type: genes mapped to variants associated with a trait
Resource: https://www.ncbi.nlm.nih.gov/gap/phegeni

Genes (255):
ICE2P2, ARHGEF28, DSCC1, TSLIG3A, GNA14, LOC101930053, GCNT1P2, TRIM71, JAKMIP2, SYT4, SMIM23, F2, RPL23AP54, ABHD17C, ELOCP3, AK4, TMEM170B, LYRM4, NAALADL2, SPINK1, AKR1C8, GRIN2A, TPT1P9, WNK1, COXFA4,
PRDM9, MTND2P8, LINC00877, RPL7AP28, NEBL, ST6GALNAC3, C1orf21, HSPA8P8, ST13P20, CLEC19A, CAAP1, CNTN6, FAF2, SURF6, LEKR1, SQOR, DPP6, PROCR, TAFA5, GPR26, PTPRT, ZNF71, TBC1D4, HSP90AB7P, CCR4,
FAM209B, RNA5SP299, HPGD, F11-AS1, MAPRE1P1, F2RL2, IGSF21, ATG3P1, MGLL, SUSD1, LINC00924, APOOP4, LY86, LOC100130298, SNORA70C, LEMD3, LOC728755, RPL35AP22, MIR3201, EFEMP1, LYPLA1P3, DNAI3, TSPAN15, UQCC1, CFAP54,
FUNDC2, GYPB, TRPM3, SYT14P1, DDX18P4, DPYSL5, OLFML2A, LINC00709, SFXN1, IPO11-LRRC70, YEATS4, FGG, NR2F2-AS1, THBD, CDH10, RSAD2, CKS1BP5, LINC02015, MIR629, TRP-AGG5-1, KCNE4, PIEZO2, MTL3P, CMTM7, HCFC2P1,
FAM241B, GAPDHP56, RHOB, MKRN8P, LCA5L, LOC100505711, KNG1, SOX5, LINC00470, OTUD7A, PRDM15, LHPP, RPS26P39, NUP205, ZFPM2, RNF44, PLXNA4, ZFP64, IGFBP3, CTNNBIP1, IQGAP2, MTPN, FTLP10, DAPK2, AKR1C3,
FBXO15, CHRM3, ITPR3, LRRTM4, SEMA6D, FGF14-IT1, CD93, TSEN15, RPL6P21, METTL4, LOC102723686, JKAMPP1, TMX3, NINJ2, F11, CDK17, SLC38A6, GLRA3, LRAT, RPL5P26, LOC101927967, SERPINB6, COX7A2L, ATP6V1G1P7, HS1BP3-IT1,
NIFKP2, COX6CP4, ISCA1P1, NPM1P19, FAM228A, MAP3K21, PRKCE, SV2C, CRNDE, TAF2, SLC44A2, CTBP2P4, ABO, CDH11, TMPRSS11B, ARF4P5, LOC102724757, LINC00290, WWOX, RAB11FIP3, PSMC1P3, SNORD53, HRH2, PAPPA2, SERPINB9,
MIR4510, PCMTD1, DACT1, FTLP15, LOC401478, CDC50B, NME7, ADAM29, MCPH1, SPOCK1, C10orf55, ZC3H3, BCL7A, GAPDHP50, ACTL8, SCD5, LOC90768, APCDD1, FGA, GNA14-AS1, TNFSF13B, AKAP8P1, CYYR1-AS1, LINC01254, BCAS1,
DGKB, UACA, ARL2BPP6, TLR4, ATP6V1E1P1, NALF1, RPL31P4, TMPRSS11D, PARD3B, F5, SGK1, RIT2, KCNK1, RORA, RPS4XP3, OPCML, GNAL, CLMN, RNU5A-4P, RAD50, ASS1P10, TOGARAM2, RPSAP32, DLC1, IRX3,
FGF18, CTAGE13P, VDAC1P12, GARIN3P1, FRMD1, MIR4276, KCNG3, TRK-TTT15-1, BRWD1, ABCC1, PSAT1, LOC101927870, ANK3, RELN, TAF4B, LAMTOR4, HNRNPA1P13, MIR7153, ADTRP, RPL7P45, MIR5572, FGF14, GSG1L2, TBX5, LINC00593,
MARCKSP1, B3GAT2, TLE3, MIR6814, NALF1-IT1

Gene set: Venous Thromboembolism
